Organism: Pseudomonas putida KT2440
Source: iModulonDB, dataset precise321
Method: independent component analysis of an RNA expression compendium
Expression variance explained: 1.22%

Member genes:
- PP_0173: putative transcriptional factor-related protein [Transcription]
- PP_0369: putative diguanylate cyclase [Signal transduction mechanisms]
- PP_0584: Methyl-accepting chemotaxis transducer [Signal transduction mechanisms]
- PP_0768: Response regulator/TPR domain protein [Signal transduction mechanisms]
- PP_0769: Sensor histidine kinase [Signal transduction mechanisms]
- PP_0779: Methyl-accepting chemotaxis transducer/sensory box protein [Cell motility]
- PP_0802: putative chemotaxis protein [Signal transduction mechanisms]
- PP_1087: Outer membrane protein, OmpA family [Cell wall/membrane/envelope biogenesis]
- pctA (PP_1371): Methyl-accepting chemotaxis protein PctA [Cell motility]
- PP_1512: conserved protein of unknown function
- PP_1828: conserved protein of unknown function
- PP_2111: putative aerotaxis receptor [Cell motility]
- PP_2128: putative CheV-like chemotaxis protein [Signal transduction mechanisms]
- pctB (PP_2249): Methyl-accepting chemotaxis protein PctB [Cell motility]
- PP_3795: conserved exported protein of unknown function
- PP_4336: flagellar motor rotation protein [Cell motility]
- fliT (PP_4374): flagellar protein [Cell motility]
- fliS (PP_4375): flagellar chaperone, inhibits premature FliC assembly [Cell motility]
- fliD (PP_4376): flagellar filament capping protein [Cell motility]
- PP_4377: putative Flagellin FlaG [Cell motility]
- fliC (PP_4378): flagellin, filament structural protein [Cell motility]
- flgK (PP_4381): Flagellar hook-associated protein FlgK [Cell motility]
- flgB (PP_4391): flagellar basal-body rod protein FlgB [Cell motility]
- flgM (PP_4395): Negative regulator of flagellin synthesis FlgM [Cell motility]
- PP_4406: conserved protein of unknown function
- PP_5710: exported protein of unknown function
- motA (PP_4905): Flagellar motor rotation protein [Cell motility]
- PP_5020: putative methyl-accepting chemotaxis protein [Cell motility]
- PP_5324: Response regulator [Signal transduction mechanisms]

iModulon: FliA iModulon
Regulator: FliA
Function: Cell mobility
Category: Structural components
Overlap with the known regulon: precision 17%, recall 62%
